# E2F3 (E2F transcription factor 3)

Organism: Homo sapiens
Source: ChEA3 tissue library, muscle
Content: genes co-expressed with the factor in samples of this tissue

Co-expressed genes (300):
HDAC2, CBX3, GNB1, CCT6A, KHDRBS1, SAE1, SMARCD1, FUBP3, PAICS, XPO5, YWHAQ, TUBB, KPNB1, DHX33, YWHAZ, STRAP, PTBP1, RCC2, JPT2, HNRNPAB, GAR1, ELAVL1, CENPO, ILF3, HNRNPK,
PPIA, SMARCB1, NUS1, MAPRE1, TYMS, MARCKSL1, NRAS, MCM6, PRMT6, MTPN, ACTR2, GATAD2A, SRP72, ZFP69B, PITPNB, GTF3C4, ABCE1, YWHAB, CSTF2, FAM168B, JADE3, DCLRE1B, ANP32B, TDG, YTHDF2,
CCT3, PITPNA, U2AF2, HMGN1, ZBTB9, CCT8, KHSRP, QSOX2, XRCC5, CTPS1, HNRNPD, DHX9, HMGXB4, AKIRIN1, CCT4, DBF4, SHTN1, ILF2, MAGED1, NUCLEOLIN, NUP188, ARF3, UBP1, CCT5, PSMG1,
HNRNPA3, YKT6, DIMT1, CDCA8, RBBP8, PRELID1, TRIP13, DNMT1, NDC1, SRSF3, SUPT16H, CAD, YWHAH, CNOT6, SEPTIN2, PPRC1, PPP1R8, PNMA1, HDAC1, SMARCC1, MIEF1, NOLC1, LRRC42, RUVBL1, TUBA1B,
EIF2AK1, RUMY1, SQLE, RUMY2, SRSF6, SKA2, MIS18A, MTMR2, SRSF2, SENP3, STARD3NL, NT5DC2, NSDHL, VAV2, NIPA2, BYSL, MSTO1, SLC7A1, TEDC2, CSK, RAD51, SF3B2, DHX15, EZH2, ARHGAP39,
CAPRIN1, SPINDOC, ENTR1, GORASP2, HNRNPR, FOXM1, ORC1, DDX21, UBE2Q1, NCAPH, GINS2, HNRNPC, ADNP2, RUMY4, SLBP, TSPYL4, BUB3, MYBL2, RAC3, MCM7, MORF4L1, TPX2, CDC23, BLMH, SMPD4,
NONO, ZWILCH, TMPO, CNIH2, PRPF38B, CDC6, HNRNPA0, KIF23, ENOPH1, GLRX3, ACTB, RAC1, PLK4, PRPSAP2, CCNE1, WASF1, CDCA5, CKAP2L, MCTS2, ATIC, CDCA4, TTLL4, NUDT11, ARPC2, SNRPB,
HNRNPUL1, STMN1, TACC3, NUP93, SET, IGF2BP3, ARCN1, LRRC59, APEX2, GTSE1, EIF4G2, DSCC1, ATP1B3, TIMELESS, DUSP12, TCF3, RRM2, USB1, LMNB1, TICRR, PLK1, ISG20L2, CCNJ, CCDC137, PNO1,
TRIM27, PYCR1, AP2B1, ZDHHC18, PFN1, ELOVL6, DOLPP1, RFWD3, SAPCD2, FSD1, PSME3, HMGB3, UBE2J1, SMC2, PSRC1, SRSF7, CENPA, ANP32E, TRAF4, ASAP1, SSB, PPIL1, RAN, RCN2, NME1,
TTYH3, RPN2, DEPDC1B, DEGS1, TARS1, ATAD2, TOMM34, SIGMAR1, CTC-281F24.5, ACLY, ATXN10, PIGW, SMARCA4, IPO9, RBM12, ODF2, TCP1, FAM171A1, E2F1, BUB1B, TP53, TLCD3A, SRSF9, MTA2, NIPSNAP1,
TRIM44, DCAF7, HJURP, MTHFD1L, POGK, SPAG5, SLC5A6, RAB1A, KCTD15, FBXW9, FBXO5, HSPD1, NOP2, UBLCP1, PAPOLA, DDX20, ACAT2, MSH2, PIMREG, CSE1L, KCTD5, KIF4A, GID8, ZWINT, PPT1,
RBBP4, APEX1, GANAB, KIFC1, SMARCE1, RNF145, ATXN7L3, SFXN1, GTPBP4, CENPU, RUMY3, PTMA, MTFR2, POC1A, NACC1, LUZP1, TK1, SEPHS1, PHGDH, CAPZA1, RAB35, GPRIN1, SH3GL1, DSN1, PNN
